# PMC4407272-elife06857s003.xlsx-BRG1-10kb-bound Down-List-Ensembl Gene Id

Organism: Homo sapiens
Source: Enrichr library Rummagene signatures
Set type: gene sets mined from supplementary tables of open-access papers
Resource: https://rummagene.com/

Labelled down (1331):
RAPGEF1, PLEKHA4, KCNU1, AGA, ROBO1, DGLUCY, NTN1, EPB41L1, SERPINE3, EPB41L5, PIGZ, LAPTM5, SPATA20, SLCO5A1, HSPB7, DPEP2, ARF3, GAS7, ATG4C, DUT, PDE4D, GSTM4, MGLL, DNER, BCDIN3D,
KIF14, CAP2, PIK3CB, TMC1, INPP5F, FMOD, SHROOM4, RIPK4, ZNF366, PLEC, PDE2A, RETREG2, TOP2B, PHOSPHO1, PSEN2, DGKE, PNKP, AFF3, KNL1, TLE2, CDC25B, RCN2, STKLD1, PRODH, EXOC7,
GSN, SOD3, AFG3L2, STARD10, MYO1D, PRPSAP1, TMEM245, GPSM1, NAGLU, ZCCHC9, BAAT, MAN1A2, GAB3, NRP2, SACS, HPGD, LCP2, HPCAL1, MESD, TRIM66, SLAIN1, MC1R, EXTL1, RAB7A, SLC26A11,
FBXL14, CCDC28B, RAET1G, CD47, RASSF2, MS4A15, RPL10A, PXK, SPSB1, OGDH, RAD51B, LIMS1, HP1BP3, SYAP1, STOX1, OSCP1, KIF11, FMNL2, TRPM1, RBL1, TYR, TMEM204, SH3TC1, DYNC2I2, GPAM,
CCDC146, SASH1, LAMB1, DEPDC1, HJURP, CHMP3, NIN, BLTP1, GALT, CLEC2D, CRB1, EXO1, PCCA, PANK4, FGGY, DAPL1, FAM167B, PRCD, MELTF, NHSL1, FN3KRP, ROPN1B, EN2, CPEB1, UBE2U,
RUBCNL, OASL, PHF7, ATP8B3, GALNT3, PDE4B, G6PC3, CENPU, RPS6KA5, MLH3, BSG, POLQ, GYPC, OR7C1, COL6A1, USP32, GPR137B, STARD13, TTC39B, PSG4, PROS1, EEIG1, DDB2, CDK5R2, PDF,
ZHX2, BNIP3L, STAT1, ESRRG, DDX42, ATRNL1, IL1RAP, SLC6A15, PSG7, FCHSD1, B3GLCT, FN3K, MYLK4, P2RX7, CFAP20DC, GALE, SIGLECL1, MCAM, DNAAF19, EIF2AK1, NARS2, SYTL2, RTTN, BCL2, CCDC24,
AHCYL2, GCC2, BCL2A1, ADGRB3, RGS20, GSTA2, ACTR3, PLK4, POU3F2, CLN6, HK1, OBSCN, DSP, TSNAXIP1, PODN, QTMAN, TM4SF1, SSR4, SCD, ITM2B, DIAPH3, GFM1, SCAF8, MITF, NAGS,
ABCB8, BBS9, RAET1E, ATP6V0A1, CEACAM6, AACS, VWA1, CC2D2B, B3GNT7, GPR143, TMCC2, MME, SCAMP1, SPIRE1, TLE6, PLEKHG1, SIPA1, ARHGEF10L, IREB2, COL11A2, MAP3K12, TRPV2, MBP, CLOCK, PPP1R3B,
MLPH, MMP16, HEXIM1, EGF, LSAMP, RPS6KA2, TSPAN7, APCDD1, GYS1, ASB9, PICALM, CD96, NRROS, KCNH5, UACA, TAF1B, SLC37A2, XXYLT1, OSBPL1A, NT5DC1, SCARB1, HYLS1, ZDHHC13, CTBP2, NAV2,
XRCC5, ACSL3, EPHA4, LUZP1, MCF2L, CTLA4, GNG5, NR1D2, CCDC171, BIRC7, TBCD, PLEKHA5, COL19A1, GJC3, REV3L, APOO, PRXL2A, FAM151B, MASP1, TRAPPC13, ARHGAP42, SESTD1, RRP36, CORO1C, KIF2A,
DENND4C, IFIT1, VEPH1, CAPG, HSPB2, BTD, CERCAM, PARVB, UBR2, OPLAH, MTMR6, GOLGA4, TSPAN3, GLMP, CTSV, HBS1L, MPP1, ASIP, PHF10, IFT81, ASAP2, GDF11, C1QTNF1, ERC1, CCDC136,
TNFRSF1B, PCP2, POPDC3, CAMKK1, CERS6, PRRT2, UBA2, TMEM117, KIF13B, HTRA2, ANKRD9, WIPF1, KIF23, DAB2, RIMS3, GSTO1, PCSK4, ATP1A1, CENPF, NIPSNAP2, PLXNB3, PLEKHG5, CYP27A1, EIF4EBP2, TYRO3,
PTPN11, MLANA, MSRB1, DDOST, TRIP6, STUB1, ROPN1, MPND, RGS12, XYLT1, ALDH7A1, SGK3, TRIM63, SLC1A4, LYST, DSCC1, PIR, TIMP3, DIPK1B, HABP4, PI4K2A, KLHL38, VGLL4, CEP97, CHD5,
PRDX3, SLC7A2, PHTF1, PYGL, PURA, NOTUM, TBCEL, CTSB, FRAT1, HSD17B14, FBXO32, TBC1D5, BBS5, ANXA6, KYNU, FIS1, ITGA9, TRIM32, SHFL, FEM1B, FAM234B, DTNB, IFT57, MCHR1, KLF15,
BMP2K, CD59, GAK, FEN1, TCFL5, GALNT2, MEGF8, IFNAR1, LIG1, ARSI, PYROXD2, BCKDK, ANKRD44, CDC16, FNDC5, FLACC1, E2F7, GNPTAB, MICOS10, LDB1, TOP2A, KLHL26, PCCB, OR7A17, SLC12A9,
USP6NL, NAT8B, MTHFD1, OLIG1, IDH1, PWWP3A, PTPRU, STX7, MAML3, FKBP9, OPN5, MNMIP1, TAP1, AFAP1L1, TF, DNA2, RDH11, SARM1, IVNS1ABP, PGM1, DNAJC28, GJB1, PSG6, MRPL35, ATP4A,
RNASE1, PSG8, PTTG1IP, PGF, MAMSTR, STAM, KRT79, AGL, LRRN4CL, KIF3C, PRXL2B, ITGA7, MANF, ADAM23, HPS3, C1QTNF3, TRPM3, HACD3, THEMIS2, CLYBL, ASPH, USP48, KLHL6, GNG7, NTN5,
SLC12A5, TMEM52, GPR146, MSI1, IGF2BP3, DNASE2, COPS8, FCHO1, GUCY1A2, IFIT1B, MNDA, SLC39A11, VPS54, MEIS3P1, SIGLEC1, NIPSNAP1, TGFBR3, ZNF518B, MYRF, DCPS, ARPC1B, AK7, IRF4, SMPDL3B, AQP5,
LPIN1, CCDC15, PRKAR2B, PBK, TLK1, RBM44, RAD54L, TEF, NUCKS1, SDHB, PRELP, EFEMP2, TMEM181, NFIA, ADGRG1, STAT5B, CBX4, CPQ, NFIB, CERS4, TECPR2, SLC16A10, KCNIP3, NRM, GLB1,
SULT1C2, CYFIP2, METTL9, APPBP2, NXPE3, SPCS1, TBC1D2, RPS6KC1, SIRPA, GRK5, MICALL2, PLEKHH1, TTC8, CTSF, GPCPD1, NCCRP1, PPP1CA, PLCG1, EBF1, VPS13C, PLEKHH3, DIPK1C, ROGDI, TBC1D14, PPP1R1B,
LPAR6, TNFRSF14, EDNRB, SORT1, CPXM1, TBCK, EEIG2, ADSS2, RTF1, MIS18BP1, ACAA2, IL11RA, CHST11, TECR, GPNMB, ST6GALNAC2, PEX12, EIF4E3, NRXN2, LIPT2, LIMCH1, CEACAM5, PLXNB1, SPATC1, ARHGEF17,
ACP5, DNM3, GNG10, DHX32, IFT88, CACYBP, ACACB, OAF, TNS2, BLK, CTSL, CNP, KCNQ5, LAMTOR2, DNAJC4, CIRBP, PCSK6, SLC2A4, ZNF704, PI15, GBA1, VPS26C, UBR4, MAP3K4, IGFBP2,
PLEKHO1, WASF1, AQP4, TRIB2, BBS2, SPP1, CBLN1, AEBP1, PERM1, NPHP4, PAPSS1, OSBPL9, PPARGC1A, C8orf44-SGK3, SUPT16H, ACBD4, RPL3, GNS, PCIF1, IFITM2, UQCRC2, APOD, RTKN, NRN1, TMED10,
ARPC3, NR4A3, ATP1B2, KIF18A, MGAT5B, CTSZ, DCT, DNAJC10, SFTPC, MICAL2, NRG3, TMEM86A, PIK3CA, PKN2, SCCPDH, TOP1, SMIM14, CACNB3, RAB6B, HMGCL, USP1, RNASEK, JAG1, SH2D6, KCNAB2,
PBRM1, VGF, SHC3, PLEKHA6, ZNF629, CDK5RAP2, STARD5, SLC39A6, ATP1B1, FRMD4B, MICU1, ARMC12, CPS1, THPO, GSTA1, DFFA, HES6, ARMC9, ESYT1, NCALD, RNF223, MCOLN1, ZFP36L1, SSPN, SLC45A2,
LMNTD2, ARHGAP4, DNAJC13, FIBP, OMG, FABP7, ASPM, ST3GAL5, CREM, S100B, RAET1L, KANK1, ABCA9, CPPED1, ZNF106, GEM, CISD2, IQUB, CEP131, GGA2, GNAZ, CAT, CEACAM1, YWHAH, SMC2,
RASA2, NEK2, ARHGAP31, SPON2, STON1, MCTP1, HSD3B1, SACM1L, NLGN1, HMGB1, TRIM62, SIL1, INCENP, SLC2A13, SPOP, PCDHGC5, PCSK9, SNX21, ATM, CABLES1, SUMF1, NUDT9, SDCBP, SYT5, ARHGEF25,
LURAP1, BHLHE41, EPG5, VAV3, KRABD3, ROBO2, YBX2, PRF1, SPATA13, SLC19A2, TMEM101, CRTAP, CCDC88A, HIF3A, HEATR5A, GRK3, LCN12, PLCD1, ADD3, PARP1, KLHL7, HACD1, D2HGDH, ARAP1, ARSA,
MTMR1, NT5M, HMGCR, ENDOD1, PIP4K2A, ASAP3, CD109, ATP2B4, JAK3, TMX4, MBTD1, NHSL3, SEMA6A, CALR, MYO1B, IL17D, WIPI1, ATP8B2, HMCN1, TMEM107, ZMYM3, SIGLEC24P, CDKN2D, SLC5A4, PAQR4,
CISH, GABRR2, DDI2, MYO18A, PLSCR1, NCAM2, VAT1, ANKRD6, PACSIN2, CA14, LITAF, ZAP70, FANCE, ECM1, PIGK, HERC1, MYBPHL, ARID1B, PPP1R3F, RNASEL, CHL1, YWHAQ, MOCOS, CST3, ZNF648,
HAO2, PTPMT1, NCAPH, SCG2, EXOC2, ARHGAP25, CDH5, MAD2L1BP, CHSY1, SLC38A6, AMACR, RNF103-CHMP3, PDIA6, PSG9, CEP170, PLA2G6, ABCA8, RALB, RAB32, LMF1, PNPLA3, SLAMF1, NHERF2, PAXX, ACTN3,
FAIM2, COMT, ADAMTS17, KLHL41, CORO6, PEX11B, LZTS1, RMI2, SELENBP1, HPD, ACLY, SOAT1, E2F2, ADCK5, PGP, ATP6V0A4, ERVFRD-1, IRF2BP1, PHTF2, SOX6, NFATC4, TMX1, HTR2B, MTDH, KCNJ10,
FYB1, ORAI3, HINT3, KIF22, PSAP, HOGA1, SLC33A2, SEZ6, ZFYVE28, SLC25A1, SIPA1L2, BLTP3A, S1PR4, PSG3, AZIN2, HSPA12A, PLEKHO2, AGPS, COL15A1, PCYT2, MFAP3L, KIF20B, SREBF1, COPS6, CRYL1,
SLC43A3, APOLD1, CCNB2, ZDHHC4, ENO2, KREMEN2, DOCK7, GSTM5, TMEM97, HAUS1, DAAM2, CRYGC, CDON, MEGF9, APC, PLBD2, CYB5R1, COQ2, SH2D1B, FAM124B, MEAK7, CHAMP1, PAQR8, DNAAF9, ZBTB22,
CCP110, EGR3, FAM20B, CFAP97, ADGRA2, TRIM24, TNFAIP3, IGSF8, IFITM3, RNF130, AVPR2, FBLN2, NEMP2, ANO9, ANXA2, HAGH, CPEB2, DUSP22, ZFYVE16, FAM161A, MDGA1, PIK3R3, CREB3L4, VPS41, LARGE1,
UBB, DLAT, SPTBN1, ADAM12, SLC18B1, B9D1, OR7C2, PSIP1, SNUPN, TMEM170B, DYNC1H1, CCDC91, GXYLT1, OSTM1, CHD3, CARD14, MICU3, AFAP1L2, GNPTG, STT3B, GPI, BAMBI, TACC1, HSD3B2, ATP6V1H,
NARF, MBOAT1, LIMS2, ZNF318, DBI, VPS13A, WAS, SHROOM1, SPPL2A, HYOU1, ST6GALNAC3, TPP1, PTPN1, TGFB2, RABGAP1L, USP13, MICAL1, PLTP, CBX8, TP53INP2, OSGEPL1, BMPR2, VLDLR, APP, TMEM268,
PPFIBP2, BNIP2, XRCC1, MPZ, PDIK1L, RBL2, FZD9, CPT2, AMHR2, CACNA1G, ADAMTS8, P2RX4, TTC16, PLD4, MYH10, BIN3, ATE1, PIP5K1A, MAPK10, PRKCB, TTC3, NSMCE2, USP6, ECHS1, TDRD7,
PSG1, HDAC4, MAFB, SOX10, MEIS3P2, BCAS3, CIT, ALDH2, CFAP61, CCDC184, TMEM63C, ST6GALNAC1, MSANTD3-TMEFF1, FLRT2, LUC7L2, CUL4B, AKAP11, EGR2, RNF13, GPAT4, ETS1, DMKN, ABLIM3, RXYLT1, RNF144A,
RAB11FIP3, BCOR, RCBTB2, AQP6, ANKRD28, EEA1, TNK2, SPARC, MEI1, MRPS28, STAT5A, ACTR6, MSRB2, LRRFIP1, ST6GAL1, DBP, DENND2D, CPT1A, PSRC1, GABRG3, ACSL6, LRRC73, LTBP1, STXBP1, PBXIP1,
SNX6, STUM, ACO1, ANGEL1, KIF3B, KIF21B, VAPA, JAK1, MDH1, ERMP1, EPS8, SLC16A7, DIP2C, TRPT1, GHR, MYO16, ANXA2P2, NES, CROCC, FSTL1, FIGLA, MAST1, NEUROG2, PLXNC1, RAB5B,
HADHA, ATP6AP1, DNAJC7, PARVA, DLGAP1, ONECUT1, ASAH1, FAF1, LAMC1, SELPLG, GNG5B, LCA5, SLC35E4, DHPS, ZNF618, TNFRSF19, NDUFB11, PIF1, UBE2V2, CCNA2, PRKCE, NPC2, TRIO, RHEBL1, ZCRB1,
FKBP5, PEPD, RBBP7, GSTM1, TLE1, UXS1, MXRA7, TOB1, B4GALT5, GTF3C6, SLC26A2, COX18, SH2D3C, PCYOX1L, LGALS1, SFI1, SRBD1, SERPINE2, FAM117B, PDE6D, ARHGAP35, OCA2, ADCY2, CD244, NUCLEOLIN,
RFC1, PPIB, ALG14, KCTD3, MEIS3, HIPK2, HEXD, TOP1MT, ABCA7, TTYH2, MTA3, RTN4R, ATP6V0B, TGFBR2, MCCC1, GPR19, P3H3, BTBD8, GSTA5, ATP6V1E1, CKMT2, NAV1, CAPN3, ARMH4, AGXT2,
MRPL44, GPR4, MRPS7, MRPL28, LMLN, BEST1, CLASP2, MYO1E, CACNA1D, MCTS1, LRP8, ATG16L2, PRAF2, BPHL, PLOD2, TEX30, CDH3, RRBP1, MTX1, DOK1, TMEFF1, OCEL1, ZMIZ1, SLC31A1, TMEM8B,
CHAC1, SLC27A1, S100A13, ATP6V1G1, ARRB1, PKNOX1, CES5A, TPPP, ZFPM1, ADAT1, HRC, CFDP1, ZC3H12C, PHF14, PPFIA1, GSTA3, PDE4DIP, MTSS2, SLAMF8, S100A16, ME1, KCNJ13, CDC45, TRUB2, DSC2,
SLC26A1, STXBP5, EHBP1, LONP2, AGRN, PYHIN1, PHGDH, TPM2, ADAMTS14, SCRN2, GRID2IP, ADGRG6, RAP2A, ZNF438, ENDOG, UEVLD, SLC25A13, RAB27A, CRELD1, NAT8, SLTM, SHCBP1, NDUFV3, H1-2, FNBP1L,
PKLR, CHST9, GPM6B, FDFT1, CDC42BPA, EIF3A, SMDT1, FAM163A, FGFRL1, CEACAM7, ADAM9, HSF4, ST8SIA1, DOLK, TANC1, ABCB9, FCGR2A, TLCD4, CDS2, CXXC5, SLC29A2, CCT7, WDR91, ARRDC2, TRMT9B,
MPRIP, SEMA4C, TENT5C, PCBP1, ST3GAL1, ST3GAL4, ZDBF2, TMEM135, PURB, KCNC4, MEIS2, WNT5A, SPTAN1, ITPKB, ACOX3, FKBP2, EPS8L3, HAUS5, CNTLN, SNAI2, ZCCHC24, PPP1R12A, PRIM1, RGS17, SIAE,
VPS11, FCRLA, A2M, NOX4, CDC20, TAMALIN, ANK2, CCNB1, EIF4G3, ZNF48, RASGRP2, KYAT3, CENPB, SEMA6D, SGCD, CPEB3, ABCA4, SAPCD2, TKT, SNTA1, TSPAN10, OR7A10, SMARCAL1, MAPK3, DLGAP5,
RMDN2, ETV1, BRCA1, WASHC5, SLC25A35, MET, SLC67A1, AGAP1, MERTK, TUBB4A, SHTN1, FAM174B, ACTR1B, TET1, NNT, PRKACB, SYT11, SMPD2, SEC14L1, CHID1, STON1-GTF2A1L, ERBB3, BDH1, FZD6, ACSF2,
SLC49A4, CHD4, PRPF40B, DCXR, RHOQ, HCFC2, ATF6, PPARD, AQP2, TYMS, LDLR, PARP10, TUBB2A, PPY, NRG2, TSPAN6, TTLL1, TPGS1, FASTKD2, SYT17, PMM1, PSD2, DIPK1A, SLC23A2, AHCYL1,
AKAP12, RAB17, PCTP, SUCLG2, CORO2B, CD248

Study: PMC4407272
